vesicle organization (GO:0016050)
Drosophila melanogaster, FlyEnrichr library GO Biological Process 2018

Set type: genes annotated to a Gene Ontology biological process

Genes (47):
Snap24 Sar1 Syx1A ref(2)P Snap25 Vamp7 Tango1 Syx13 Syt4 IPIP Snx1 Sytbeta rush car Syx6 Syt7 Syx7 Syx4 AP-1mu nSyb Hs3st-B Vti1a Pi4KIIalpha Syx8 Syx5
Rab14 dor Sytalpha btsz Arl1 Syt1 dop Synj SWIP Sec22 AP-1gamma Syx16 Hrs Vps11 Syx17 Gos28 Membrin Snap29 Syt14 WASp Chc Strip
